Organism: Homo sapiens
Source: Enrichr library COMPARTMENTS Curated 2025
Set type: proteins located in a subcellular compartment
Resource: https://compartments.jensenlab.org/Search

Genes (29):
- SLC18A3 (solute carrier family 18 member A3)
- AP3D1 (adaptor related protein complex 3 subunit delta 1)
- RAB5A (RAB5A, member RAS oncogene family)
- CABP4 (calcium binding protein 4)
- SYNJ1 (synaptojanin 1)
- CPLX2 (complexin 2)
- UNC13C (unc-13 homolog C)
- GHRH (growth hormone releasing hormone)
- NMU (neuromedin U)
- UNC13A (unc-13 homolog A)
- RAB3A (RAB3A, member RAS oncogene family)
- CPLX1 (complexin 1)
- SLC18A2 (solute carrier family 18 member A2)
- PRSS12 (serine protease 12)
- GPRIN1 (G protein regulated inducer of neurite outgrowth 1)
- OPHN1 (oligophrenin 1)
- GRIK3 (glutamate ionotropic receptor kainate type subunit 3)
- UNC13B (unc-13 homolog B)
- LRRK2 (leucine rich repeat kinase 2)
- CPLX3 (complexin 3)
- AAK1 (AP2 associated kinase 1)
- CALB2 (calbindin 2)
- SCGN (secretagogin, EF-hand calcium binding protein)
- TBC1D24 (TBC1 domain family member 24)
- ACOD1 (aconitate decarboxylase 1)
- SLC4A8 (solute carrier family 4 member 8)
- SLC18A1 (solute carrier family 18 member A1)
- CALB1 (calbindin 1)
- CPLX4 (complexin 4)

Gene set: TERMINAL BOUTON
